# porphobilinogen synthase activity

Organism: Xenopus laevis
Source: Gene Ontology annotations
Aspect: molecular function
Evidence codes: IEA electronic annotation

Catalysis of the reaction: 2 5-aminolevulinate = 2 H2O + H+ + porphobilinogen.

Genes annotated directly (2):
- alad.L (aminolevulinate dehydratase L homeolog): enables, IEA
- alad.S (aminolevulinate dehydratase S homeolog): enables, IEA

Identifier: GO:0004655
Synonyms: aminolevulinate dehydratase activity; delta-aminolevulinic acid dehydratase activity
Parent terms: is a hydro-lyase activity
